Organism: Mus musculus
Source: TransmiR v3, ChIP-seq

Level 1: binding at a predicted promoter (30):
- mmu-let-7e
- mmu-let-7g
- mmu-mir-101c
- mmu-mir-12192
- mmu-mir-12193
- mmu-mir-12197
- mmu-mir-12206
- mmu-mir-1231
- mmu-mir-125a
- mmu-mir-1271
- mmu-mir-1932
- mmu-mir-1933
- mmu-mir-1945
- mmu-mir-219a-1
- mmu-mir-3083b
- mmu-mir-3086
- mmu-mir-3089
- mmu-mir-3092
- mmu-mir-3100
- mmu-mir-5624
- mmu-mir-5627
- mmu-mir-6236
- mmu-mir-6538
- mmu-mir-688
- mmu-mir-6993
- mmu-mir-7021
- mmu-mir-7235
- mmu-mir-7655
- mmu-mir-7671
- mmu-mir-99b

Level 2: binding at a promoter supported by high-throughput data (46):
mmu-mir-186, mmu-mir-1291, mmu-mir-3068, mmu-mir-8114, mmu-mir-7073, mmu-mir-320, mmu-mir-148a, mmu-mir-5100, mmu-mir-7219, mmu-mir-6907, mmu-mir-7049, mmu-mir-6371, mmu-mir-30e, mmu-mir-7054, mmu-mir-6967-1, mmu-mir-7238, mmu-mir-3082, mmu-mir-3473e, mmu-mir-3077, mmu-mir-3064, mmu-mir-3084-2, mmu-mir-6968, mmu-mir-1894, mmu-mir-7024, mmu-mir-5131,
mmu-mir-6998, mmu-mir-1960, mmu-mir-6945, mmu-mir-6418, mmu-mir-207, mmu-mir-7663, mmu-mir-6516, mmu-mir-7053, mmu-mir-6963, mmu-mir-101b, mmu-mir-707, mmu-mir-339, mmu-mir-6930, mmu-mir-3535, mmu-mir-7089, mmu-mir-5619, mmu-mir-6958, mmu-mir-6910, mmu-mir-30c-1, mmu-mir-6905, mmu-mir-7036b

Transcription factor: Nr2f2 (nuclear receptor subfamily 2, group F, member 2)
